Organism: Arabidopsis thaliana
Source: Plant Cistrome DAP-seq (O'Malley et al. 2016) (part 1 of 3)
Assay: DAP-seq on native, methylated leaf genomic DNA
Peaks: 27249
Target rule: peak summit from 1,000 bp upstream to 200 bp downstream of the gene start

Genes with a peak near their start (8627):
AT4G15650, AT5G09443, MEE31, AT1G06890, AT3G27770, AT2G31018, RALFL30, NIP4;1, PUT4, FLS4, PUCHI, SCL30A, AT5G08360, AT4G39020, HSP91, MYB119, AT3G60380, FRO1, AT1G65720, AT2G23690, AT1G62863, AT3G46280, BZO1, AT4G39050, AT2G05632,
AT5G59950, ARP8, HA11, CYP81D11, AT1G69818, AT5G52280, AT4G38310, AT2G14846, BRCC36A, FRO8, AT2G21237, AT1G66855, TPS10, AT4G29610, AT5G48730, TPP, ASG8, AT4G36510, AT1G50970, AT3G45200, AT4G22785, AT3G17550, AT4G19740, AT4G18230, RAP2.10,
RAB11c, AT1G72130, EXLA1, AT5G12150, AT5G26330, OSB3, AT5G02615, AT1G59865, AT1G20875, AT3G61962, AT3G14075, ROPGEF5, TPR13, ARC3, LPAT4, AT2G05420, AT5G66568, AT5G22040, AT5G23360, RAS1, AT3G28940, AT1G35150, emb2386, AT3G48710, AT4G17670,
UBQ10, AT3G49970, STE1, PDF1.3, WAKL10, AT3G49440, HDG8, KCO6, FRD3, AT1G54740, AT3G26750, AT4G10230, ENODL6, SPY, AT3G09510, AT1G50980, scpl21, FUM2, ASL15, AT5G11840, EXPA9, NAC2, AT1G68250, AT5G39010, cwINV4,
AT2G04900, AT5G07770, MIR832, AT5G38270, MYB82, AT1G52615, AT5G41460, ROH1, MPK1, EXL2, AT3G06150, ADNT1, AT5G11225, IAA2, AT1G45244, AT1G57850, ACR7, AT5G44705, IDL4, AT3G22220, AT4G14650, AT1G70040, AT1G45207, IGMT2, AT2G22030,
GRP7, AT1G09200, AT1G32740, ALIS5, AT1G14455, PHT1;4, AT5G62440, AT1G20640, PIN4, ATCSLA15, AT2G24830, AT1G78840, AGL21, MCD1, BCAT3, AT1G36675, MPPBETA, ATSPS4F, AT4G08151, AT1G58265, PRA7, AT2G35733, AT1G30320, AT1G14670, CSTF64,
AT1G58310, AT4G30030, AT1G10650, SPPL4, MIRO1, emb1379, AT5G20060, AT3G54250, AT1G28630, NMD3, RBL, AT3G46080, GRP2, AT1G17030, AT2G04080, AT1G64295, AT4G10210, AT2G34315, DIP2, AT4G24025, AT5G27930, PEN2, AT5G26622, SCAB1, AT5G43830,
AT3G26616, AT2G34910, AT4G04460, AT3G14030, COR15A, AT1G60200, AT2G10970, AT5G50450, AT2G19050, AT3G03030, AT3G45430, AT3G06145, HHP4, RTFL20, AT5G54400, FMA, SGT, AT3G48980, AT4G35110, AT1G66320, WNK10, AT5G06800, AT3G19970, AT5G07160, EDA35,
AT2G02570, SPPA, AT1G10780, AT2G26355, CID9, AT3G03130, RIN3, XERICO, AT5G60030, AT1G12170, AT3G12340, PHS2, RAC10, BGLU18, TFL1, MEE47, MOT1, ALD1, AT5G43640, CYP78A7, AT1G75140, AT5G61290, EHB1, ERF5, NRAMP6,
AT1G11925, AT1G02330, AT1G47670, sks5, AT1G10660, ABCG12, AT5G26160, AT3G46170, AT3G51320, AT1G28030, AT2G41870, AT1G03040, AT1G36350, AT2G31345, BLH7, VHA-A1, AT4G36180, AT1G22100, AT5G50500, AT3G44610, AT3G24460, AT5G05220, ARI5, AT1G48200, AT1G10000,
SEX4, AT5G28010, AT5G22390, AT1G74470, CLE26, AT5G38460, AT3G59120, VIM2, PEX11D, AT4G36245, AT3G54802, AT5G06265, KIPK, AT3G52480, AT5G46013, AT2G03380, NAC089, DCP2, LCR62, AT3G27140, AT3G25805, AT4G08230, AT1G11220, ATPD, AT2G40240,
TPS14, NSH5, AT3G28710, RPS5A, THI2.2, AT5G01050, ATOBGM, AT5G63520, AT4G03410, AT3G11830, AT4G12810, TEJ, AT4G31895, AT5G06110, AT4G24610, AT1G06923, AT3G58250, AT1G59835, AT3G08030, AT3G21000, KPL, AT4G31640, ERF1, SBH1, AT4G25900,
AT4G02180, AT3G15900, AT2G03931, AT2G35585, HON4, WOX10, AT2G34010, BRD4, VLN2, AT5G24210, CYP76G1, AT4G29735, AT3G61900, ABO5, ARI7, ABCA8, PIP5K9, ATOZI1, AT1G70640, AT1G69572, AtRZ-1c, AT5G39120, AZG2, CBL8, AT3G20490,
AT3G10030, AT2G47090, AT1G29090, AT4G13360, AT4G30680, AT5G65240, ORA59, AT4G08267, TT5, ABCC1, ERF38, AT4G36580, BZIP17, AT5G43740, AT3G25597, AT1G17970, AT5G02460, CYCD4;1, EXO70A2, AT5G24205, PIT1, AT2G42365, AT5G55560, SMO1-1, AT4G10820,
UMAMIT8, TRM17, PAO3, YAB3, AT3G55070, AT2G30820, AT2G40400, AT1G05291, XLG3, 4CL2, AT1G78760, AT2G44995, AT4G28340, AT1G55950, AT5G37610, HDA15, GPT2, AMT2, AT5G60250, SOL1, AT2G32885, bHLH121, MYB21, RTFL13, SPDS1,
MYB3, APK2A, SLK2, AT1G33710, AT1G70190, AT3G28500, AT5G19500, RPP27, SUVR2, ECT5, OTP87, AT1G75600, AATP1, AT1G11920, BBX15, AT2G40130, EXPA17, AT4G16030, AT3G22210, AT2G24860, AT5G35200, SCPL11, scpl14, OVA1, AT5G43260,
AT1G14160, AT3G58310, PFK6, VAMP711, AT5G02980, AT5G10760, AT3G09320, AT1G19170, AT3G06070, AT3G24700, PMEPCRF, AT5G63690, AT5G24070, AT1G22610, WDR55, AGP25, AT2G15318, AT4G32640, MYB95, AT5G04160, AT1G61590, AT1G63855, DPB, ALAAT2, AT5G62290,
AT3G46190, AT1G51805, AT5G35460, AT4G25885, AT4G05170, AT5G22930, VSR2, LHCB4.2, AT4G08690, PMT1, AGD2, AT2G28671, AT3G44261, AT3G04180, AT5G55507, AT1G37007, AT5G66950, AT2G39040, AT4G30390, AT3G10120, AT1G12845, AT5G66564, AT3G26910, AT1G27595, AT4G00085,
AT3G17152, AT5G14130, AT1G03440, STY2, AT4G19450, AT1G56620, AT3G56780, AT3G29152, AT4G23050, PUM18, AT5G11580, RMA1, AT5G19870, RTFL21, AT5G17500, AT4G32800, AT4G17612, AT3G57770, ddf2, LCR48, AT4G22440, AGL31, AT3G44120, AT4G16045, AT2G13690,
ATL15, ALDH10A9, OTP84, AT5G17760, TPS7, AT5G39910, AT5G22920, SYP41, SHP2, AT5G61620, AT1G16860, CPK23, AT1G27590, AT5G38386, CDS1, AT3G49520, AT1G70380, SDH5, AT3G45760, GAS41, AT3G54730, AT5G41850, CB5LP, AT3G24240, AT4G21640,
AT5G52975, AT-HSFB2B, MIR164b, GLIP7, AT5G55530, AT2G40745, ALE1, AT1G69250, AT5G49140, AT5G42053, AT5G44582, AT1G60410, AT2G31740, NIG, AtATG18a, AT1G20060, ACHT2, GLA1, TH8, AT3G17560, AT1G57790, PLP3a, AT5G40790, NAC015, AT5G14700,
MYBL2, THO1, AT4G11900, THI1, AT3G28640, AT4G34415, AT1G53420, UBP20, AT3G10970, AT3G50640, MYB59, AT1G75670, AT5G23390, MIR397b, AT1G80620, AT1G75335, AT3G20395, IAA9, AT3G22421, AT1G36320, AT2G43730, AT4G14820, AT2G34290, GID1C, AT5G26250,
AT4G09462, SCRL15, AT2G04115, AT3G55795, AT1G44130, CLC-C, SRO5, EMB2743, AT1G33840, SDR5, GGH2, ERF6, LBD25, AT3G17940, AT3G15358, AT3G20620, AT4G33080, WPP1, AT5G47340, AT3G17400, ATCAD4, AT4G09090, AT2G40570, AT5G61830, ZIP2,
PAP6, AT1G14688, RHA3A, OPT2, SCPL43, AT2G25190, AT3G60075, IGMT5, AT2G30985, AT5G14110, AT5G46130, AT5G19190, AT4G09300, LETM1, AT5G54830, AT5G03995, AT3G03880, AT1G05990, AT3G46930, bZIP44, rps15ab, MYB34, AT3G24080, ABA1, AT1G01471,
AT1G55170, P5CS1, AT1G42525, AT1G74510, ANNAT1, AT3G62010, AT2G23945, AT1G01980, TBL26, MKK10, AT2G25870, AT4G34330, AT1G28610, AT2G25920, CEP3, AT5G03970, AT1G10410, AT1G53450, AT5G47290, AT1G42710, AT5G57640, AT1G23724, LRX1, Cand3, SUC2,
SRF7, AT2G28510, RL2, AT1G63850, AT5G65305, AT5G49960, ACO2, AT2G12905, EIF4A-2, PUM14, AT1G57710, AT5G61605, AT2G43590, AT4G25835, MAKR6, DAD2, TAS1C, AT3G58330, AT2G25070, AT2G03640, CML23, DHS, AT4G39820, CORI3, AT3G53190,
AT2G39415, PEX11A, AT1G23520, XT1, PEL1, AT1G26620, AT2G17000, MES16, AT3G24100, PDF2.1, AT4G00590, AT2G05220, AT3G25750, COR15B, AT2G46140, SWEET8, MYB99, ALDH2B7, RAB18, AT1G49330, DTX35, TRANS11, AT4G39700, WRKY72, AT2G22482,
AT5G62240, AT5G19875, AT3G04140, ABCG34, AT5G54067, AT5G46720, AT4G22060, ENODL16, MAF4, AT5G09850, RCI2B, CYP5, SD1-29, AT1G60610, DIR5, CRF10, DMT2, AT2G21130, AT5G51880, AT1G30240, AT3G17680, AT5G62730, AT1G29220, AT4G18690, AT4G12382,
AT1G63210, SNOR77, AT3G61840, LHY, DOF4.5, AT5G59410, SK18, AT4G20880, AT1G03760, AT4G18320, AT3G22345, AT1G15770, AT1G57777, AT4G35140, AT3G21650, AT5G55770, AT5G59990, AMSH1, AT5G37795, AT1G15015, AT4G31290, LSU3, AT2G27200, LSM8, AT1G58320,
AT5G01200, AT5G42510, FAF4, PYL1, AT2G16019, DCP5-L, AT4G10150, AT5G61865, PERK10, AT3G46850, GAD4, AT5G46170, SWEET13, AT2G40081, AT3G42970, LSU1, AT5G51680, SDE3, AT5G22670, CYP71B26, AT4G20930, VAMP726, AT2G23118, AT3G56030, MIR319c,
SWEET6, AT2G32820, AT5G50361, UBP13, ABCB27, AT2G02870, MT2B, AT3G14475, AT3G26235, AT1G27580, AT3G23330, AT4G08190, AT3G15570, AT3G22850, AT1G13940, SNC1, AT1G62350, LEA3, AT2G22890, AT4G19110, OXP1, AT3G08920, LCR7, AT5G54930, AT1G74350,
AT5G44680, AT3G45070, SOBIR1, AT2G22510, AT4G03505, AT5G53030, CLPP5, BIGYIN, SCRL25, AT1G69610, AT2G04750, ABCB29, AT2G30550, AT4G00124, DWF1, RPA1A, AT3G25410, AT1G05550, AT2G01370, PP2-B12, GTG2, XLG2, AT5G19250, AT2G02700, THIC,
AT5G19172, AT5G49120, AT1G05577, DNF, AT5G11610, AT5G12340, TPP2, NTL8, RS40, RAN1, AT3G45220, AT1G58110, PFK5, SK10, AT4G34170, AT4G35720, TPPG, SRPK4, AT3G60850, AT4G24350, AT1G63430, AT1G49490, AT1G22570, AT3G58370, AT2G13363,
GLN1.3, CYP79B2, AT2G18540, LGT8, AT4G33070, CPK16, emb1974, OFP3, ARR4, AT3G18790, EB1C, AT3G61280, AT4G16220, AT1G65200, AT2G18220, AT3G44190, NAC097, AT4G22400, AT5G63820, SIS, UBA 2, NSF, AT1G71060, PCNA2, AT1G21530,
MBAC1, LRX3, AT5G38550, AT5G26731, PLA-I{beta]2, AT3G56050, AT3G15740, VTI13, AT1G14020, AGP20, AT4G12900, HAM2, AT5G54170, AT5G01660, AT1G56660, PAP14, AT1G14940, SAMC1, AT4G26375, AT1G61160, AT1G68905, AT1G74770, TCP12, PUB12, TRM22,
AT3G31430, AT5G61835, NUDT10, AT4G31240, AT5G07630, AT5G40090, AT2G27520, TBL15, STZ, BT1, AT1G04150, LCB2, AT5G10625, AT4G14251, AT4G36270, HCF164, NIK1, AT3G55672, ABCB17, ATP-PRT2, AT5G55856, AT4G11000, AT5G26610, AT1G12451, AT4G37950,
ECT2, AT1G47540, GLYI8, AT1G47810, AT4G28775, AT3G61770, AT2G42330, AT3G43500, AT1G62270, AT1G49900, AT1G31090, AT3G58795, FTSZ1-1, AT1G62914, AlaAT1, AT3G29635, VIP1, AT1G68568, AT5G62830, NAC007, eIFiso4G2, HDG3, AT4G25980, SCRL8, AT2G03933,
FAS1, AT4G22050, AT3G12620, AT1G18820, AT4G24030, PSY, POK1, emb2394, AT5G03870, ARA-2, AT1G43665, AT3G10290, AT3G63006, AT3G01240, AT5G64572, AT2G21210, WRKY42, AT2G36630, AT4G08370, AT5G57150, AT2G20420, AT4G16230, BGLU34, PRE5, AT3G44091,
AT5G02210, AT2G36916, AT4G23120, AT4G39790, AT2G32750, UBP12, AT2G28725, CHR5, AT5G62860, AT5G11560, AT1G34570, AT3G50270, UBC6, AT1G04320, AT4G33467, RAP, MYB88, PYL11, AT3G17120, ETC2, AT1G24250, RER1, AT5G51380, TMK1, AT2G18560,
AT3G23860, BGAL7, AT4G01000, LBD35, SGF29a, AT1G80960, AT5G46440, AT2G45220, ATPMEPCRB, NLM1, TLP7, AT5G53960, SWEET9, MIR171c, HDG11, AT1G22200, AT3G51720, AT1G75710, AT1G63110, AT5G27970, ATL4H, AT5G16430, AT1G77220, AT2G39020, LBA1,
AT1G18610, AT4G10895, TRXF1, AT3G21410, PLDP1, AT4G33666, CYP96A9, AT1G09550, AT4G22280, CCH, AT5G36240, UNE4, UXS5, SERK5, AT5G47350, AT1G68670, AT5G08690, NUB1, LOX2, AT4G33550, AT1G65550, NAC096, AT5G07800, UGT74F1, AT1G63830,
LCR69, AT5G15120, ALPHA-SNAP2, LCR57, PUM24, AT4G36500, ABI5, AT2G45500, AT1G23450, AT2G32880, AT5G34780, AIR3, ZTL, LSH2, UBC3, EHD2, SUB1, AT3G10810, MIR845b, AT3G50840, KNAT6, AAT1, AT3G20530, MOR1, AT1G45242,
AT3G07670, AT2G27505, AT4G02170, AT2G32415, AT1G64628, YAK1, AT1G33850, SAG20, SNZ, SAUR23, AT2G19240, AT1G02660, AT3G20380, AT3G54570, CPN60B, CCoAOMT1, AT5G45430, AT5G66562, AGL43, AT5G43000, CIPK16, SPL14, PTB1, CXXS1, HVA22F,
TRZ3, AT5G62030, CASP5, AT1G78720, AT5G15980, DFL2, AT3G51230, AT1G24405, TUB4, CYSB, AT2G25890, AT5G58495, AT3G49980, AT5G47930, AT1G31110, AT5G49640, AT5G38220, AT3G03826, AT5G44450, AT4G15160, AT3G22160, AT1G03982, Hsp89.1, HB2, TGA1,
BCA6, MYB45, AT3G10974, AT3G01202, AT5G43185, AT5G65610, AT5G02940, AT2G32785, AT1G64330, RPN12b, GSTF7, SDIR1, AT1G05090, AT1G48430, CYCD4;2, MYB52, AT4G30400, GATL2, AT1G22767, AT4G03723, GRF2, IPT5, ABI4, VATG3, GAE6,
BGLU16, ATX1, ALDH5F1, AT4G03540, UBP3, AT5G62865, AT1G55660, AT1G56418, TTN1, AT4G29630, emb2746, RLK1, QWRF8, AT5G02240, AT3G60440, AT3G50580, AT3G31068, GRP14, AT3G62320, AT2G26360, AT4G36945, AT1G25240, AT4G04630, AT1G32090, AT2G04280,
AT1G52710, AT2G17785, AT1G59885, AT3G08762, AT5G14770, OCT2, HAM1, RIP1, AT2G42470, AT3G23740, AT5G44572, AT2G33400, AT2G44010, AT3G19560, AT1G55805, AT4G22630, AT1G80000, RING1A, AT1G69510, AT3G23760, AT3G59480, FWA, AT3G15750, AT3G53680, PREP1,
AT1G51080, AT1G16100, AT3G50210, AT4G24320, MYB3R2, GPAT8, AT5G14860, EGY1, AT1G21475, AGL93, UBQ3, AOP3, AT4G21216, AT4G12890, AT5G05060, ORP3C, AT4G32060, AT3G60318, RRP41, AT2G02640, AT2G21200, VPS20.1, AT1G21090, AT1G09170, AT1G72190,
CRK4, AT5G35695, AT2G18940, PHR1, MIR169m, AT4G00695, AT2G27260, SCE1, AT4G16470, EBF2, AT4G08460, AT3G50808, AT5G23840, AT1G75570, AT5G36925, AT2G47380, AT5G06020, ROPGEF7, AT1G12500, AT1G65481, RING, MIR395e, AT5G20950, AT5G36260, MEE34,
AT5G44260, RSZ22, AT5G02670, AT4G17860, YUC6, CYP71B5, AT2G25310, EIF2, MDAR4, NRPE7, AT1G12340, MAMI, EDA6, AT5G02440, AT3G49550, AT1G53625, AT3G59850, AT4G33870, AT2G42040, RRP41L, RSL1, AT1G18050, AT2G19146, AT4G02370, E1 ALPHA,
AT3G18770, GRXS13, AT3G25640, AT2G25320, AT2G04370, AT3G04900, SEH1H, AT3G06450, AT2G21420, AT1G61105, TAP46, AT1G59550, mMDH1, AT4G38520, AT2G28990, AT4G22960, BGAL12, AT3G06180, WRKY59, AT2G15560, AT4G33980, FBP, AT3G45540, AT3G12470, LCR49,
AT1G44608, PUP1, EXPA13, AT5G22560, AT3G52605, AT4G09420, AT2G40350, QRT2, PI-4KBETA2, AT5G20820, DREB2C, PER4, LBD29, BBX12, LRP1, AT5G60800, AT1G52550, AT5G09720, AT3G45080, AT5G66567, LUG, AT1G56612, GSL03, AT3G21351, AT1G33950,
AT3G45710, FAD2, TRM10, NAKR1, AT3G19740, TAG1, UBC34, AT3G04760, SEC3A, AT3G14855, AT1G44050, GDU3, AT3G42800, AT2G43470, AT2G18360, GDPD3, AT1G65280, CDC48C, SDG21, VLN5, AT1G11362, HAT14, AT4G23520, P1R1, AT1G01073,
ATK3, AT3G51750, AT3G60805, AT3G21490, AT5G65660, AT4G36530, AT2G23970, AT3G50710, SPX4, AT4G17215, AT5G52880, AT4G23720, AT5G45095, AT4G29370, AT5G39410, DEG2, AT5G52670, AT1G05340, TLP4, PHF1, MLO8, AT3G26782, AT1G47495, AT3G05602, AT1G73210,
LCR73, AT4G09810, FSD1, AT4G10680, GT18, AT5G38290, AT3G19680, AT3G03370, AT1G07901, AT3G16040, AT2G36950, AT3G56210, ARL2, STY8, AT3G59730, AT3G11690, LARP6c, AT5G39000, CBP20, AT3G61170, AT3G62160, DIN10, AT2G23110, AT4G13000, AT1G50450,
AT1G12460, AT2G47010, AT4G26650, PORA, AT5G55410, NRAMP2, AT5G43390, MRU1, CRLK2, PDK1, AT3G13430, INO, BBX28, AT2G25530, PP2-A14, AT3G18670, ARO3, SNRK2.3, AT5G18720, GPAT6, AT4G22592, CYCA1;1, AT4G11300, BIR1, AT2G27180,
AT3G04010, SPPL3, AT4G31880, AT1G53110, AT5G57200, MES9, AT1G14686, AT5G37475, EMB2656, VDAC5, AT1G09680, AT4G30690, FKBP13, AT5G11280, ECT4, FBW2, NAKR2, LCR30, AT1G11360, AT3G45730, CID5, AT2G24970, CRK32, MEB2, ATDOF4.2,
ckl7, AT2G39870, AT5G56200, MAF5, NAC023, GLYI7, PP2-A11, AT5G16110, AT5G50012, AT3G17800, AT1G33607, AT3G18950, DSPTP1, CYP78A5, CIPK8, FH3, GolS10, RPH1, PUP9, AT3G05935, AT1G57730, AT4G21880, ACBP6, AT1G75960, AT5G18470,
JMJD5, AT1G72120, AT2G43670, CKS, HIPP22, AT4G07675, AT3G29791, AT5G12060, AT4G38930, AT3G56260, AT2G45360, AT5G18750, AT1G70944, AT1G56380, NAC3, COR27, DREB2A, RPS2, ARG1, AT1G02810, AT2G35850, AT1G62320, AT5G17720, TSB1, scpl18,
WRKY43, AT5G43550, AT5G22120, AT1G51920, AT1G45230, AT4G16800, FAB1B, AT3G48410, AT4G37710, AT4G23460, AT2G40360, GSTU13, AT5G39645, AT2G42910, RBE, PPCK1, AT1G72180, MAN5, ICME-LIKE2, eIF4E3, AT2G32520, AT5G56700, AT1G18871, NET2C, CBSX3,
MEE18, AT1G29020, HEMD, AT4G27745, AT3G53930, ISA3, U2AF35B, COBL8, NHX2, AT2G15960, AT4G23730, MAP65-4, AT4G12140, ALDH2C4, TAR1, UBP22, WRKY48, CYP86A1, SCL1, AT4G18422, AT5G13600, UBQ14, AT3G19430, AT5G53620, AT3G20555,
AT3G09670, UXS6, AT1G07040, AT1G66460, AT5G26730, BI1, PRR9, AT1G21695, RL1, AT2G44800, PYD1, CCB4, AT5G21110, AT1G53600, GRIK1, AT1G75170, AT1G32710, AT3G05220, AT5G54370, AT1G72540, AT4G20190, AT5G44150, AT1G04700, AT5G03560, NDL2,
AT1G49150, TPST, AT5G43590, AT4G09110, WPP3, AT1G79470, AT4G21250, AT5G26990, AT1G74870, ETT, AT1G64100, AT2G15325, AT5G20050, AT2G42485, AT4G32924, AT1G75510, AT3G09110, MIR416, TPR8, AT5G40340, AT2G39980, AT1G69325, AT5G47530, AT3G48745, AT2G42760,
SUVH7, bZIP75, AT5G17190, AT5G23550, AT3G20220, FUT3, PAP11, COR413-PM1, AT1G03103, AT3G03400, AT1G23040, NP1, AT3G50160, MKS1, AT2G14910, AT3G54410, AT2G20784, AT2G02770, AT1G61065, GA20OX5, HMA2, AT3G49490, TUB9, AT2G19880, AT4G00893,
AT3G10530, GLIP1, ABCE1, LDA, AT1G64870, TRN1, SULTR3;1, PAPS2, WOX7, APRL6, AT3G29790, AT1G30473, AT1G48598, AT5G06660, AT1G29965, AT5G32440, AT1G31500, AT3G17150, ZIP4, AT4G11655, AT2G39950, AT3G20450, FLA20, WRKY11, AT5G48655,
AT5G21090, IAA1, AT4G06598, AT1G52720, CLE19, AT3G59340, MAP18, AT3G19055, AT2G09990, AT5G18525, AT5G27390, AT4G18220, HVT1, AT4G20310, AT5G12260, LAS, GrxC5, BCAT-1, AT4G16920, AT3G04903, AT1G72390, PGL1, AT2G36970, AT3G53065, AT4G38370,
AT2G04570, AT5G51030, AT1G50920, AT5G24318, AT3G28990, IGMT1, AT5G13100, LHCA4, WAVH1, AT2G16225, AT1G51240, AT5G03640, GRF5, AT1G51915, GRF1, RAPTOR1, EXO70E2, TUB2, AT1G49870, AT3G01950, AT2G36792, AT2G06090, AT3G54760, AT5G25280, ASIL1,
PMT6, AT2G47550, AT5G39460, AT2G01640, AT4G27657, AT3G42130, ENODL18, BGAL4, LEJ1, AT5G22270, AT2G43200, TOM20-3, AT5G33421, AT5G55893, AP1, AT3G27809, CYCA3;1, AT5G08500, AT3G58730, AT1G63720, AT3G10035, AT4G09170, AT5G63940, ZIP1, HB-7,
CYCP4;3, IAA32, TAA1, AT4G31100, DREB1A, AT2G45434, AT3G16565, AP19, AT1G21560, GALS3, AT1G54920, ZFP8, AT3G47980, AT4G19160, AT1G47400, PKp3, RALFL8, AT1G63950, AT5G05890, AT4G16000, CLV1, AT5G22470, PMEAMT, AT5G54460, AT3G05130,
GSTU4, AT3G26000, UGT78D3, GAD5, AT1G64618, ZCF61, AT1G63820, MEF9, ARF11, AT2G35290, AT1G53050, AT5G46660, AT1G74150, TET14, AT4G37860, AT1G64850, AT2G23348, MYB57, YSL5, AT1G25480, HAF01, AT3G61290, AT3G20920, AT5G45220, UPP,
AO4, AT5G23950, AT3G47160, STN1, AT5G67411, AT1G50000, WIN1, AT1G68945, AT2G31040, AT1G65483, MIOX4, AT5G42310, LSU4, AT3G58390, ATCES1, AT2G39320, AT5G11830, AT5G48750, AT1G15890, LINC2, AT2G42670, AT1G78730, AT4G25830, AT5G56850, AT4G23870,
ALMT6, CRK13, IPT4, ENODL5, ATCHX1, AT2G27310, AT2G19150, AT3G32980, AT2G23910, AT3G44980, AT3G59240, AT3G04545, MIR157b, AT3G61680, AT1G76970, AT5G13560, AT2G03240, AT1G66180, HDG12, CLV3, AT5G44830, AT4G33500, AT5G01570, AT3G23880, NPX1,
AT5G57625, TZP, AT1G35780, AT4G33660, ALP, GLR1.4, STS, TMN6, AT5G24680, RVE2, BPS1, AT4G38820, AT2G17880, AT3G11950, AT3G28600, AT2G04045, ISA1, AT5G25420, AT1G70430, LTP2, XXT3, WRKY12, ABCI1, AT5G23830, AT2G27775,
AT1G26916, AT3G01850, AT4G31130, FNR2, AT2G31370, AT4G36590, VFB2, AT5G54010, AT3G25960, DOF4.7, AT3G27325, AT1G57660, CRK1, ILL6, IAA16, AT5G59930, AT1G66830, CER1, U4.2, AT4G00940, AT4G26280, AUR2, AT1G32760, ARF1, AT2G24800,
APC6, UBP2, BBX27, AT2G40560, AT3G11800, ATPC1, AT1G59790, AGT3, AT5G39470, AT1G67390, HDA9, NCED2, AT4G15680, AT1G50660, AT1G14470, AT3G47680, AT5G25040, AT4G29600, ArRABA1h, AT2G33510, AT2G21520, AT1G18265, AT1G53380, PAH2, AT2G30050,
AT5G27690, MNS2, IQD11, AT5G25490, AT3G19370, AT1G43000, AT4G32110, cPT5, VHA-A2, AT3G27900, AT5G39895, AT3G23480, AT1G05970, AT2G14700, LAX2, EXO70H3, AT1G35614, AT1G02290, AT5G14940, SMT3, AT1G34640, AT1G04684, NTMC2T6.2, scpl29, AGL94,
LCR36, AT1G75760, AT2G01080, AT4G39615, DIR1, AT3G47920, TSA1, AT4G05070, SCO1, CYP71B25, AT3G14920, AT1G62310, TUA6, BBX17, AT1G52155, AT2G23672, AT1G20030, HTA7, AT2G45180, AT1G26370, PCN, AT3G26010, AT2G35387, AT4G09070, AT5G28052,
AT1G78800, HTA6, AT3G52790, ST2A, TGG1, ABCA11, AT1G19690, AT4G32230, AT5G24620, AT2G01160, AT1G11820, AT3G63380, cycp3;1, SP1L1, AT4G37210, AT5G53045, AT1G63880, SEC61 BETA, AT4G24110, AT1G70720, AT1G65210, GLTP1, AT2G24340, WRKY65, UMAMIT35,
AT5G43680, AT5G26617, AT3G49305, AGL61, AT3G13228, AT1G10110, AT3G15251, BZIP34, AT3G42770, AT5G20180, AT3G16280, TPS03, LSH6, FMO GS-OX1, GALK, PHT2;1, PKS4, UPL7, AT3G59750, SS1, AT2G47890, AT3G12020, PBE1, NET1B, AT4G37685,
AT3G04732, PYL12, SPX1, GRH1, AT4G17900, AT1G29580, AT1G76590, AT3G29785, ESE3, EMB2219, AT4G19620, TPX2, AT2G29670, AT5G35945, AT2G43550, ECT6, PECT1, AT5G22890, GA2OX6, AT5G59670, MPK20, OPT3, AT5G55660, AT3G21140, RIC7,
AT4G28703, AT1G78830, AT4G19950, AT2G46690, AT2G24755, AT2G30430, AT5G01030, RIC10, PUX2, AT5G56240, HD2B, AT5G26630, EMP1, ASG1, AT5G61910, KRP2, SCPL19, AT1G32225, AT3G62790, AT2G31820, AT5G23665, DOF4.3, AT3G10780, FRS10, TOC1,
MEE55, AT5G22140, AT4G14103, FHY3, AT2G38390, AT2G15010, AT3G25240, AT2G46560, AT3G05990, AT5G02000, AT4G34412, AT5G03110, AT4G30800, MIR398a, BETA-TIP, SUV2, AT5G26130, AT3G23080, XTH9, AT2G24360, LCR63, AT1G69828, ZFHD1, AT4G05230, PRP39-2,
ARFB1A, AT4G08310, AT5G37160, PRR1, TCP24, AT1G37010, PRP40A, AT1G62660, RCAR1, UTR6, AT3G21970, MC7, WDR5b, RALFL2, DIC3, UMAMIT6, LKP2, AT2G31902, TBL14, OFP4, AT5G20700, AT3G17250, DGK6, AT2G28140, AT3G12510,
AGD9, MEE59, XCP2, AT3G44100, AT3G29450, PHE1, AT1G68970, AT1G11765, AT2G31390, PAF2, AT5G06490, AT5G57790, AT2G28315, AT3G27360, AT1G48070, AT1G68820, AT2G42340, UND, AT5G46600, AT1G65352, RGE1, AT5G15240, AT5G50423, AT4G16765, AT4G26660,
AT5G56710, DIS2, AMY3, AT3G10180, AT1G47410, AT2G30160, AT3G21945, AT3G11590, AT4G36790, AT5G42591, AT3G03510, AT1G33770, CYP71B22, AT3G27390, AT1G29120, AT1G10090, AT1G70880, MUM2, ATCHX5, E13L3, AT4G10870, MS2, AT3G04170, SSL2, AT2G38630,
RIBA2, MEKK1, SRF3, AT5G37030, CJD1, AT1G64385, VDAC3, CLA1, PAS2, AT3G44330, AT5G03350, HIPP25, AT5G62280, RPS11-BETA, AT1G11990, AT3G28193, AT4G05150, AT1G32700, ENGase85B, IDD12, AT5G26680, MKK2, AT4G27885, AT1G34070, AT1G13607,
AT5G53490, CAM7, AT5G62623, AT5G16700, MYB94, AT3G49080, BRC1, AT3G26590, SFH3, UKL2, PLT1, LPP2, SCRL7, TAS1B, AT1G20691, AT5G55340, AT3G23570, AT3G22240, AT3G16660, AT5G57340, AT4G29590, CLE6, AT4G27652, CBL9, AT3G58300,
AT1G58050, AT2G44290, AT5G50345, AT5G49334, ALA1, CPK19, AT2G07200, AT3G62570, AT1G03890, AT3G54980, AT4G08330, MEE11, PP2-A3, XW6, AT3G02740, AT5G19100, CDS5, AT3G58960, AT5G50335, AT4G12940, AT2G38465, AAE16, AT5G41730, BR6OX1, RLP11,
AST56, RD22, FAH2, AT1G47470, AT1G48090, AT1G51900, AT1G80220, AT2G35880, AT5G23850, AT1G55840, MYB24, AT5G16730, AT5G10780, AT5G62130, AT3G55735, AT5G63195, SRS7, AT1G70120, AT1G74440, AT2G32000, AT3G04490, AT3G18960, PSK1, PTAC16, AT1G78460,
XYL1, CcdA, AT1G15940, HA1, AT1G10747, AT1G24580, AT1G49210, AT3G18815, ZAP1, AT1G53233, AIF1, PHT1;2, AGD13, AT2G23020, AMS, RLP5, AT2G44798, AT5G52840, AT1G12190, AT2G36470, AT1G45160, AT2G19390, AT3G30345, AT5G10630, AT1G32660,
SLT1, RPM1, AT3G51400, AT1G65270, GSTU10, AT5G27330, ALL1, ANAC026, SMO2-1, AT2G47370, AT3G52941, MIR172b, AT3G25060, GAMMA-TIP, AT3G05940, AT4G16180, MMH-1, AT1G29357, AT3G02530, AT5G39840, AT1G27640, AT4G28181, AT1G72080, AT4G15640, AT3G45480,
AT1G30760, AT4G27610, AT3G05858, ALPHA DOX2, MEF7, AT3G59052, AT2G25210, AT4G22620, AT1G46912, AT1G52050, MSRB7, MYR2, AT1G61688, TOC159, DIR6, AT3G25233, AT3G15980, AT2G26100, NF-YC5, AT4G29990, AT3G50570, TLP6, DHDPS2, INVH, AT1G31950,
AT2G47440, AT4G12230, SGT1B, AT5G64395, AT2G42690, CYP708A3, AT1G26795, GATA20, AT5G59790, AT1G07990, AT1G33940, AT5G59110, LCR75, AT4G33710, AT3G48346, BETAG4, AT2G29170, AT2G02690, AT1G76280, PHL1, AT1G10100, AT3G28520, AT1G30430, AT3G19620, AT2G02160,
AT1G71140, AT1G28310, AT1G60400, IAA15, OXS2, AT1G31220, AT5G19030, GEX1, scpl38, AT2G31410, AT1G29670, HAK5, TPPE, MEE51, AT5G43401, AT1G45688, GH9B15, AT3G21170, NAC053, OBP4, NAKR3, AT1G57700, AT1G04420, AT2G25990, AT2G41450,
AT3G21755, PAN, P4H5, AT1G49220, AT3G28370, AT1G47740, AT1G22060, AT4G40042, AT2G36320, HO3, PPT1, LCR12, LCR3, AT1G64680, UCNL, PFK7, AT1G49230, AT1G27820, AT4G10600, AT1G29010, AT2G32350, AT3G51642, AT1G20530, MYB92, URH1,
AT2G44020, BHLH100, PIN3, ACX4, AT1G14600, AT3G52302, AT1G77520, AT1G08800, ZML1, NIP4;2, AT2G24290, ZIP10, STP2, MENG, AT5G03370, SKOR, AT4G22090, AT3G46890, AT1G78210, AT2G29320, AT1G13410, AT2G30600, SIB1, AT1G73390, AT5G14602,
AT4G28350, AT4G19985, PnsB1, AT5G37150, AT5G51470, AT2G17990, AT3G54470, RLP15, AT1G10652, SAUR29, RAP2.11, AT2G03565, PGR5-LIKE A, LSH9, AT4G16195, AT5G42450, AT3G14480, AT4G22217, AT1G74055, AT1G24040, AT2G16290, AT3G58570, AT5G42660, AT3G28120, AT1G18130,
AT2G41200, AT5G48560, AT5G03590, AT2G47115, TPR7, CTC1, AT4G19760, AT1G72480, AT4G26060, MYB122, 5PTASE11, AT4G17280, TOM2A, UMAMIT38, AT3G13610, GLR1.1, AT4G16190, AT4G08263, AT5G09510, AT5G62420, AT3G15830, GRP9, AT1G68490, AT1G16260, TOPP4,
AT2G06020, PDE318, AT1G55000, cpHsc70-2, SNL5, AT3G06170, AT3G49307, GRIK2, NAC010, AT2G46490, ROPGEF6, NAT7, AT5G19860, AT1G79260, AT5G57060, AT2G26800, AT1G31490, MPK6, AT2G02960, AT2G20270, SRF5, AT2G40310, CAX5, NRAMP1, AT5G64552,
AT4G37170, PCR11, AT3G14820, AT1G66173, MYB41, HR3, AT3G30380, GulLO6, AT1G19600, AT4G12820, AT4G02340, SNRK2.10, AGO7, AT1G71360, FUS6, AT5G05070, VTE1, AT2G31720, FBA7, AT5G19800, MIR398c, AT5G51080, LACS2, AT4G00300, SMAP2,
AT5G56670, AT3G07400, AT1G36510, AT1G46336, KCS6, EML1, ARI16, AT4G02950, AT3G49800, AT1G50954, bZIP, AT2G18490, AT4G34960, AT2G34280, MYB12, AT2G16890, ZFP5, AT1G16840, AT1G29380, AT5G38212, AT4G33490, CYP76C1, OFP18, AT5G52070, AT4G35430,
AT1G76170, AT5G18840, UBC1, AT2G27780, AT3G23840, AT5G66800, AT1G34320, MEE16, TPS8, AT3G61180, AT1G48405, AT3G62070, PP2-A12, AT2G40660, AT1G68160, AT4G28920, AT4G37690, ARLA1D, CNGC12, CYP709B3, AT2G04090, AT3G57070, LBD15, AT2G28410, AOP1,
AT4G28180, AT3G53990, AT3G18957, AT1G64890, CDPMEK, AT2G36710, NIR1, AT5G01990, MYB13, SVP, TWN2, ABCG39, LHT1, ATC, SCRL21, AT3G55580, MBD02, AT3G43170, emb1967, AT4G24973, AT5G51650, AT5G02435, AT5G28730, AT5G45450, AT4G35837,
AT1G56553, AT1G12960, ALY1, GALT1, AT3G20390, LBD40, NSP1, PHT1;1, AT5G04760, AT4G20200, AT4G13070, LCR22, AT4G28400, ATL2, MYB64, RL3, AT1G21010, MIM, AT1G31040, ORC3, AT1G34160, AT5G09445, GGT1, GDH2, AT4G29710,
AT3G20300, AT3G01085, RPL15, AT5G11425, MIR775, AT2G35215, LCR52, NADK1, MIR169k, AT3G55940, DEG1, CYCD6;1, AT3G49770, FSD2, AT5G58800, AT3G49510, AT5G15640, AT5G32470, EIL1, AT59, AT3G22150, MYB111, AT3G10460, PCK1, ARF17,
AT1G73570, AT2G20350, CMT3, AT2G36440, RLK, AT2G22201, AT3G43583, AT5G62720, CIPK18, AT1G09010, AT2G37195, AT3G56085, AT3G60080, SIP1, AT1G27530, AT3G12430, AT4G12334, AT4G36080, PP2-A2, AT1G52950, AT3G17520, AT5G06380, YCF37, AT5G09450, TBL39,
AT3G62110, GRF13, AOR, AT5G17110, MAPKKK20, AT3G15534, ETR1, CDC6, AKR2B, AT2G02720, FD4, AT5G51105, HVA22A, MEE56, AT3G15450, AT5G44730, RNR2A, AT3G57440, SAP5, AT3G60910, AT1G77700, AT2G39390, AT3G16310, AT5G15040, TUF,
AT3G22180, AT3G59350, AT3G13650, AT1G28080, SPL3, AGL28, ASP3, NRPD2B, AT5G23870, AT3G30390, MYB27, AFB2, AT1G16858, AT5G48240, AT2G30810, AT1G80870, TADA, AT1G26430, AT1G14250, AT1G24210, AGL38, AT5G39330, CTF2B, MIR399a, AT1G78500,
AT1G48100, INT1, BGLU19, AFO, NAC100, AT4G19430, KNAT4, AT1G26797, AT3G01311, AT3G29797, TPS11, FLS2, ERD3, QRT1, AT5G46890, AT4G36770, AT5G09310, WNK9, AT4G23610, AT2G18590, AT4G20362, AT1G03710, AT1G33890, ATMYC1, HSFA8,
AT1G80290, AT2G37580, AT5G26840, AT4G13600, AT3G43623, AT3G47610, AT4G25250, CLE8, AT4G33860, MIR828, AT3G10020, AT2G05914, AT1G68110, CLPB2, AT1G35040, AT2G24060, PUP6, AT1G25500, OEP6, SULTR1;1, AT1G61260, AT4G12825, c-NAD-MDH3, AT1G47389, AT5G64400,
AT1G52780, HIT3, AT1G77020, AT5G56920, AGD1, AT3G44800, AT3G09950, CYCB2;2, AT3G45242, AT2G16365, KCO1, HAP2, AT2G29800, AT4G29980, CYP722A1, AT2G37800, KEA1, AT2G04675, CYP706A3, AT1G80950, AT1G14190, MIR393a, AT3G13930, RPA32B, AT3G32940,
AT4G25150, GSTU21, AT4G23500, AT3G08870, BLOS2, AT1G64120, AT2G05915, AT4G27100, GLC, AT5G07570, MAP65-1, AT4G26550, AXR3, AT1G33320, AT3G24510, AT5G59500, AT1G34280, AT5G64250, MIR395f, AT3G09490, CYCB2;3, COR314-TM2, AT5G22870, AT4G10695, HVA22J,
AT1G33330, AT1G68330, AT1G20300, AT2G39420, KU70, AT4G23760, MIR173, AT3G49070, AT5G60553, AT5G25500, AT4G13180, AT1G26720, AT4G22230, AT2G39860, AT1G50040, AT3G24840, AT3G24210, BBX14, HERK1, AT1G67300, AT4G26020, AT1G19410, RBP47C, PIN6, AT2G23093,
AT1G02080, AT4G28650, MIR869, ARA4, AT1G75920, EMB1444, AT5G24313, AT1G62305, PARP2, AT3G45210, AT5G03000, CYP705A2, TOR, ABCG32, ckl5, PAB1, BG3, AT2G29620, AT5G59000, AT5G53500, AGP7, VGDH1, AT5G24206, AT2G41705, AT3G13525,
CIPK12, AT1G73700, AT4G22235, AT3G15578, AT1G66220, DREB26, AT2G39540, VDAC1, AT2G41190, AT4G16235, XTH1, AT4G15990, AT2G13840, AT1G03100, NAC047, emb1427, GF14 PHI, AT5G56610, AT1G70820, AT2G33175, PP2A-1, AT5G06700, AT2G18240, AT3G55060, AT1G22320

Regulon: AT3G10113 binding targets
Family: MYBrelated
Product: Homeodomain-like superfamily protein
GEO sample: GSM1925493
